Organism: Mus musculus
Source: Mouse Genome Informatics, Mammalian Phenotype annotations of single-gene genotypes

Genes whose perturbation gives this phenotype (2):
- Gli3 (GLI-Kruppel family member GLI3): Gli3<Xt>/Gli3<Xt> PMID:6049666
- Slc8a1 (solute carrier family 8 (sodium/calcium exchanger), member 1): Slc8a1<m51207Hubr>/Slc8a1<m51207Hubr> PMID:21302256

Phenotype: enlarged first pharyngeal arch
increased size of the first branchial arch
Identifier: MP:0006343
Synonyms: enlarged first branchial arch; increased first pharyngeal arch size
Parent terms: is a abnormal first pharyngeal arch morphology; is a enlarged pharyngeal arch
